bdp1
Homo sapiens, Harmonizome dataset GeneRIF Biological Term Annotations

B double prime 1, subunit of RNA polymerase III transcription initiation factor IIIB. The product of this gene is a subunit of the TFIIIB transcription initiation complex, which recruits RNA polymerase III to target promoters in order to initiate transcription. The encoded protein localizes to concentrated aggregates in the nucleus, and is required for transcription from all three types of polymerase III promoters. It is phosphorylated by casein kinase II during mitosis, resulting in its release from chromatin and suppression of polymerase III transcription. [provided by RefSeq, Jul 2008] (NCBI Entrez Gene Database, 55814)

Set type: biological term
Association: gene-biological term associations from literature-supported statements describing functions of genes
Measurement: association by literature curation

Genes (4):
BDP1 BRF2 ERBB2 PTPN18
